epigenetic programming in the zygotic pronuclei
Gallus gallus, Gene Ontology annotations

The global programming of epigenetic modifications in the zygote following fertilization. The paternal genome undergoes active DNA demethylation before the first cell division, while the adjacent maternal genome is protected from this process.

Identifier: GO:0044725
Synonyms: chromatin reprogramming in the zygote
Parent terms: is a epigenetic programming of gene expression
Child terms with annotated genes: epigenetic programing of male pronucleus (1)
Aspect: biological process
Evidence codes: IEA electronic annotation

Genes annotated directly: involved in, IEA (4):
DCAF13, SUV39H2, METTL23, DDB1

Further genes annotated to more specific terms (1):
TET3
